Organism: Mus musculus (genes given as human orthologs)
Source: Harmonizome dataset MPO Gene-Phenotype Associations
Set type: phenotype
Association: gene-phenotype associations from phenotyping studies of knockout mice
Measurement: association by various assays depending on phenotype

Genes (14):
- ADIPOQ (adiponectin, C1Q and collagen domain containing)
- AGER (advanced glycosylation end-product specific receptor)
- ASXL1 (ASXL transcriptional regulator 1)
- BGLAP (bone gamma-carboxyglutamate protein)
- CAV1 (caveolin 1)
- CCR2 (C-C motif chemokine receptor 2)
- CD14 (CD14 molecule)
- ESR2 (estrogen receptor 2)
- FRZB (frizzled related protein)
- SETDB1 (SET domain bifurcated histone lysine methyltransferase 1)
- SOST (sclerostin)
- SPNS2 (SPNS lysolipid transporter 2, sphingosine-1-phosphate)
- TLR4 (toll like receptor 4)
- TRIM45 (tripartite motif containing 45)

Gene set: increased bone strength
increased ability of bone to endure the application of force without yielding or breaking (Mammalian Phenotype Ontology, MP_0004149)
Link: http://www.informatics.jax.org/searches/Phat.cgi?id=MP:0004149
